# ciap12

Organism: Homo sapiens
Source: Harmonizome dataset GeneRIF Biological Term Annotations
Set type: biological term
Association: gene-biological term associations from literature-supported statements describing functions of genes
Measurement: association by literature curation

Genes (7):
- BIRC2 (baculoviral IAP repeat containing 2)
- TRAF2 (TNF receptor associated factor 2)
- BCL2L1 (BCL2 like 1)
- CASP8 (caspase 8)
- BIRC3 (baculoviral IAP repeat containing 3)
- MCL1 (MCL1 apoptosis regulator, BCL2 family member)
- TNF (tumor necrosis factor)
